Disease: spinocerebellar ataxia 19/22
Species: Drosophila melanogaster
Database: Alliance of Genome Resources disease annotations
Description: An autosomal dominant cerebellar ataxia that is characterized by mild cerebellar ataxia, cognitive impairment, myoclonus and tremor.
Identifier: DOID:0050970
Synonyms: SCA19; SCA22; spinocerebellar ataxia 19; spinocerebellar ataxia 22; spinocerebellar ataxia type 19/22
Parent terms: is a autosomal dominant cerebellar ataxia
Evidence codes: IEA electronic annotation

Associated genes (1):
- Shal (Shaker cognate l): implicated via orthology, IEA based on KCND3 (Hsa)
